Organism: Homo sapiens
Source: Harmonizome dataset GDSC Cell Line Gene Expression Profiles
Set type: cell line
Association: gene-cell line associations by differential expression of gene across cell lines
Measurement: gene expression by microarray

High expression (134):
HDDC2, AZIN1, GYS1, GAREM1, CASR, CRP, PAH, ZNF706, APCS, HLF, MRPS12, AQP1, HOXA1, PRPF31, SLC2A2, EIF3K, VRK3, PROCR, ISOC2, RTN2, SLC17A3, AFP, MYOT, TRIM15, CLINT1,
CLCN5, TSEN34, PTH1R, WNT2B, PDE8A, RUVBL2, TIMM17A, SOHLH2, COBLL1, HOXA2, NPY6RP, TRAPPC6A, CYP2C8, CRTAC1, H3C4, TMPRSS15, FABP3, C5AR1, NR1H4, SERPINA6, ECH1, LGR4, UGT2A3, BICRA, ADAMTS8,
ACE2, ABCC4, NRTN, ACSM3, CABP1, TFAM, MPC2, TDO2, CDKL1, UBR5, ASCC1, VPS41, SLC3A1, PDZK1, SERPING1, GPD1, SOCS6, BDNF, AGT, PPP1R8, CLPTM1, AP2A2, TMEM147, CDR2, LGALS2,
POLR2C, TPD52L1, SLC1A1, DNM3, ANXA13, KCNJ16, NUS1P3, SEMA3E, EXOSC5, EDEM2, HBE1, PIK3C2A, ONECUT2, PITX2, TRIM10, NR2F2, CYP2B6, BCAT2, HMGN3, CTAG2, FXYD2, PSMD8, MSR1, HAVCR1, UGT2B28,
NHERF1, RHOC, SERTAD3, HSPBP1, USH1C, EHHADH, GHR, PTPRD, UQCRFS1, STX12, SGK2, KDELR1, USP24, INPP5A, PLXNB1, AP2S1, TDRD1, PGBD5, CHMP2A, DHX40, APOM, PRMT1, CDHR2, H2BC8, BBOX1,
UGCG, GTF3C2, GRB14, TM4SF4, TSPAN6, SLC22A3, FXYD7, TNNI3, FMR1

Low expression (113):
CAMK2G ADK VCL ENPP1 KIR3DL1 MIS12 TM6SF1 SEMA6D SLC9A8 DHX38 CDCA4 NT5M ZNF675 IGHM MARCHF7 SOCS2 AUTS2 TUBA3C SIGLEC7 ANO1 DGKD PCDHGA1 CLUL1 SPINK5 NXPH4
DHX29 EPOR PUDP DHPS BRPF1 ZNF83 CRY2 TPSG1 GNAO1 CEP295 CIITA RBM23 NHLH2 IL10 TBC1D2B SMARCA2 TTTY15 MMP13 XIST KLF2 INSL4 IL36A TLR5 ADGRA2 CACNA1D
KRT38 DET1 ZRSR2P1 DBF4B KLK2 FBXO4 SNX1 EEF1D CSN2 POLA1 TTN VEZF1 GBA3 CPB1 LIN28A FMO5 ZIC4 SUMO4 SENP7 VHL SHANK1 TXNL4B CHRNG EN1 ATXN8OS
IL11RA RBM4B MKRN2 HMGB3P1 DPYSL2 VGLL3 ULBP2 DARS1 RECQL5 BAG1 LY6H CYP2A7P1 BMP3 CHRNA6 LRRC15 PHF2 SRR PDIA2 RAE1 ZNF266 PCDHGC3 NR1I2 ZNF331 SMAD5-AS1 DNAJB5
HECA LY6G6C SHROOM2 CDH8 MIP ZNF623 DUT DIAPH3 OR2B6 EDIL3 NAA80 KCNC2 CSNK1E

Gene list: GCIY
A immortal human stomach-derived cell line cell that has the characteristics: Stomach cancer (Borrmann IV). Mutin, CA19-9, CEA, alphafetoprotein positive Cell growth is slow. (Cell Line Ontology, CLO_0050793)
